Organism: Homo sapiens
Source: DSigDB
Evidence: text mining of abstracts

Genes named with it (15):
- CNR2 (cannabinoid receptor 2): PMID 23110560, 22231013, 24672164, 20423279, 20574053, 21862695
- CYREN (cell cycle regulator of NHEJ): PMID 22036815, 23110890, 21132613, 23050176, 21309169, 22679432
- GGH (gamma-glutamyl hydrolase): PMID 20598600, 23762662, 21993154, 23054327, 23731031, 20731479
- IGFBP1 (insulin like growth factor binding protein 1): PMID 21325455, 22278424, 21301967, 24272601, 23741965, 20802256
- INS (insulin): PMID 23741965, 22074059, 23233277, 23506485, 24355865, 23082447
- NR3C1 (nuclear receptor subfamily 3 group C member 1): PMID 23192246, 23345100, 20829630, 22090282, 23673515, 22369976
- POMC (proopiomelanocortin): PMID 23275847, 24072089, 23215960, 23776896, 22761217, 23757909
- PRL (prolactin): PMID 24088550, 20571820, 22036815, 23347435, 23565404, 20424304
- SCN5A (sodium voltage-gated channel alpha subunit 5): PMID 23608246, 22948132, 20354100, 23677417, 23932181, 20459348
- SIL1 (SIL1 nucleotide exchange factor): PMID 20717729, 20357175, 23497585, 22333523, 23853186, 21941183
- SST (somatostatin): PMID 21325455, 22348806, 24504766, 22278424, 24272601, 22222543
- SSTR2 (somatostatin receptor 2): PMID 20829632, 21848909, 21086053, 22090282, 22090282
- SSTR5 (somatostatin receptor 5): PMID 22069098, 23345100, 21086053, 24081741, 23673515
- TACR2 (tachykinin receptor 2): PMID 21464994, 22284186, 19929252, 20574053, 23051896, 21646367
- VEGFA (vascular endothelial growth factor A): PMID 23359545, 24581579, 20423279, 23862585, 22350942, 21830453

Compound: cabergoline
